Organism: Homo sapiens
Source: Enrichr library lncHUB lncRNA Co-Expression
Set type: genes whose expression correlates most with the named gene across public RNA-seq samples
Resource: https://amp.pharm.mssm.edu/lnchub/

Genes (100):
- HGD (homogentisate 1,2-dioxygenase)
- SERPINA1 (serpin family A member 1)
- FGA (fibrinogen alpha chain)
- APOC2 (apolipoprotein C2)
- CFHR2 (complement factor H related 2)
- LYPD4 (LY6/PLAUR domain containing 4)
- F2 (coagulation factor II, thrombin)
- CPN1 (carboxypeptidase N subunit 1)
- OR10K1 (olfactory receptor family 10 subfamily K member 1)
- NMRK2 (nicotinamide riboside kinase 2)
- OR4K2 (olfactory receptor family 4 subfamily K member 2)
- FGL1 (fibrinogen like 1)
- SEC14L3 (SEC14 like lipid binding 3)
- TTC39C (tetratricopeptide repeat domain 39C)
- PLIN5 (perilipin 5)
- NFILZ (NFIL3 like basic leucine zipper)
- KIR3DX1 (killer cell immunoglobulin like receptor, three Ig domains X1 (pseudogene))
- SHOX (SHOX homeobox)
- GOLGA6B (golgin A6 family member B)
- TEX54 (testis expressed 54)
- FGB (fibrinogen beta chain)
- GOLT1A (golgi transport 1A)
- ASB18 (ankyrin repeat and SOCS box containing 18)
- DEFB118 (defensin beta 118)
- PAH (phenylalanine hydroxylase)
- GPT (glutamic--pyruvic transaminase)
- SLC35G3 (solute carrier family 35 member G3)
- LRG1 (leucine rich alpha-2-glycoprotein 1)
- SLC35G4 (solute carrier family 35 member G4)
- F7 (coagulation factor VII)
- TAAR5 (trace amine associated receptor 5)
- PRSS37 (serine protease 37)
- HAL (histidine ammonia-lyase)
- LBP (lipopolysaccharide binding protein)
- C8G (complement C8 gamma chain)
- SERPINF2 (serpin family F member 2)
- CRX (cone-rod homeobox)
- GOLGA8F (golgin A8 family member F)
- HABP2 (hyaluronan binding protein 2)
- GLTPD2 (glycolipid transfer protein domain containing 2)
- INSIG1 (insulin induced gene 1)
- SDS (serine dehydratase)
- SERPINA2 (serpin family A member 2 (gene/pseudogene))
- CREB3L3 (cAMP responsive element binding protein 3 like 3)
- VTN (vitronectin)
- ASGR1 (asialoglycoprotein receptor 1)
- FAM221B (family with sequence similarity 221 member B)
- OR5W2 (olfactory receptor family 5 subfamily W member 2)
- DKKL1 (dickkopf like acrosomal protein 1)
- OR5AP2 (olfactory receptor family 5 subfamily AP member 2)
- FAM169BP (family with sequence similarity 169 member B, pseudogene)
- ASGR2 (asialoglycoprotein receptor 2)
- TMEM271 (transmembrane protein 271)
- GOLGA6D (golgin A6 family member D)
- ITIH4 (inter-alpha-trypsin inhibitor heavy chain 4)
- GOLGA6C (golgin A6 family member C)
- GOLGA8G (golgin A8 family member G)
- HSD17B2 (hydroxysteroid 17-beta dehydrogenase 2)
- TMEM225 (transmembrane protein 225)
- TMED6 (transmembrane p24 trafficking protein 6)
- APCS (amyloid P component, serum)
- ARG1 (arginase 1)
- BAAT (bile acid-CoA:amino acid N-acyltransferase)
- TRIM75 (tripartite motif containing 75)
- C4BPB (complement component 4 binding protein beta)
- C8B (complement C8 beta chain)
- ITIH2 (inter-alpha-trypsin inhibitor heavy chain 2)
- SPATA3 (spermatogenesis associated 3)
- GJD4 (gap junction protein delta 4)
- CYLC2 (cylicin 2)
- OR2B3 (olfactory receptor family 2 subfamily B member 3)
- TFR2 (transferrin receptor 2)
- CA5A (carbonic anhydrase 5A)
- TM4SF5 (transmembrane 4 L six family member 5)
- AFMID (arylformamidase)
- CFHR1 (complement factor H related 1)
- SLC35G5 (solute carrier family 35 member G5)
- FGG (fibrinogen gamma chain)
- G6PC1 (glucose-6-phosphatase catalytic subunit 1)
- AMDHD1 (amidohydrolase domain containing 1)
- HPX (hemopexin)
- IGFBP1 (insulin like growth factor binding protein 1)
- GOLGA6A (golgin A6 family member A)
- GOT1 (glutamic-oxaloacetic transaminase 1)
- OR6S1 (olfactory receptor family 6 subfamily S member 1)
- C5 (complement C5)
- CTH (cystathionine gamma-lyase)
- OR5A1 (olfactory receptor family 5 subfamily A member 1)
- DEPDC4 (DEP domain containing 4)
- ONECUT1 (one cut homeobox 1)
- SLC19A4P (solute carrier family 19 member 4, pseudogene)
- DEFB105A (defensin beta 105A)
- CST8 (cystatin 8)
- APOC4-APOC2 (APOC4-APOC2 readthrough (NMD candidate))
- CATSPER4 (cation channel sperm associated 4)
- MIP (major intrinsic protein of lens fiber)
- OR9Q1 (olfactory receptor family 9 subfamily Q member 1)
- DAOA (D-amino acid oxidase activator)
- ERICH5 (glutamate rich 5)
- PROP1 (PROP paired-like homeobox 1)

Gene list: LINC01067
